cd109
Homo sapiens, Harmonizome dataset GeneRIF Biological Term Annotations

CD109 molecule. This gene encodes a glycosyl phosphatidylinositol (GPI)-linked glycoprotein that localizes to the surface of platelets, activated T-cells, and endothelial cells. The protein binds to and negatively regulates signalling by transforming growth factor beta (TGF-beta). Multiple transcript variants encoding different isoforms have been found for this gene. [provided by RefSeq, Apr 2014] (NCBI Entrez Gene Database, 135228)

Set type: biological term
Association: gene-biological term associations from literature-supported statements describing functions of genes
Measurement: association by literature curation

Genes (7):
CD109, FURIN, PRSS3, STAT3, TGFB1, TGFBR1, TGFBR2
